Organism: Caenorhabditis elegans
Source: Alliance of Genome Resources curated wild-type expression

Genes expressed here (1):
- dig-1 (Mesocentin): (Nematoda Life Stage, in situ reporter) PMID:16887823

Structure: SM3R.apa
post-embryonic cell of pedigree SM3R.apa
Identifier: WBbt:0007351
Parent terms: is a post-embryonic cell
